# lung large cell carcinoma

Organism: Drosophila melanogaster
Source: Alliance of Genome Resources disease annotations
Evidence codes: IEA electronic annotation

Associated genes (5):
- nAChRalpha1 (nicotinic Acetylcholine Receptor alpha1): marker via orthology, IEA based on CHRNA5 (Hsa)
- nAChRalpha3 (nicotinic Acetylcholine Receptor alpha3): marker via orthology, IEA based on CHRNA5 (Hsa)
- nAChRalpha4 (nicotinic Acetylcholine Receptor alpha4): marker via orthology, IEA based on CHRNA5 (Hsa)
- nAChRbeta1 (nicotinic Acetylcholine Receptor beta1): marker via orthology, IEA based on CHRNA5 (Hsa)
- nAChRbeta2 (nicotinic Acetylcholine Receptor beta2): marker via orthology, IEA based on CHRNA5 (Hsa)

Further genes annotated to more specific terms (2):
- JhI-21 (Juvenile hormone Inducible-21)
- mnd (minidiscs)

Identifier: DOID:4556
Synonyms: large cell carcinoma of lung
Parent terms: is a lung non-small cell carcinoma; is a large cell carcinoma
Child terms with annotated genes: large cell neuroendocrine carcinoma (2)
